ABplpppaapa
Caenorhabditis elegans, Alliance of Genome Resources curated wild-type expression

embryonic cell

Identifier: WBbt:0006503
Parent terms: is a embryonic cell

Genes expressed here (3):
- egl-18 (Putative transcription factor egl-18): (Nematoda Life Stage, in situ reporter) PMID:11532911
- elt-6 (Transcription factor elt-6): (Nematoda Life Stage, in situ reporter) PMID:11532911
- ten-1 (EGF-like domain-containing protein;Teneurin-1;Tox-GHH domain-containing protein): (Nematoda Life Stage, in situ reporter) PMID:15936327
